Set: oligodendroglioma
Species: Homo sapiens
Database: Harmonizome dataset GeneRIF Biological Term Annotations
Description: A well-differentiated (WHO grade II), diffusely infiltrating neuroglial tumor, typically located in the cerebral hemispheres. It is composed predominantly of cells which morphologically resemble oligodendroglia. The neoplastic cells have rounded homogeneous nuclei and, on paraffin sections, a swollen, clear cytoplasm ('honeycomb' appearance). (Adapted from WHO.). A relatively slow-growing glioma that is derived from oligodendrocytes and tends to occur in the cerebral hemispheres, thalamus, or lateral ventricle. They may present at any age, but are most frequent in the third to fifth decades, with an earlier incidence peak in the first decade. Histologically, these tumors are encapsulated, relatively avascular, and tend to form cysts and microcalcifications. Neoplastic cells tend to have small round nuclei surrounded by unstained nuclei. The tumors may vary from well-differentiated to highly anaplastic forms. (From DeVita et al., Cancer: Principles and Practice of Oncology, 5th ed, p2052; Adams et al., Principles of Neurology, 6th ed, p655)|A well-differentiated (WHO grade II), diffusely infiltrating neuroglial tumor, typically located in the cerebral hemispheres. It is composed predominantly of cells which morphologically resemble oligodendroglia. The neoplastic cells have rounded homogeneous nuclei and, on paraffin sections, a swollen, clear cytoplasm ('honeycomb' appearance). (Adapted from WHO)|A well-differentiated (WHO grade II), diffusely infiltrating neuroglial tumor, typically located in the cerebral hemispheres. It is composed predominantly of cells which morphologically resemble oligodendroglia. The neoplastic cells have rounded homogeneous nuclei and, on paraffin sections, a swollen, clear cytoplasm ('honeycomb' appearance). (Adapted from WHO.)|A relatively slow-growing glioma that is derived from oligodendrocytes and tends to occur in the cerebral hemispheres, thalamus, or lateral ventricle. They may present at any age, but are most frequent in the third to fifth decades, with an earlier incidence peak in the first decade. Histologically, these tumors are encapsulated, relatively avascular, and tend to form cysts and microcalcifications. Neoplastic cells tend to have small round nuclei surrounded by unstained nuclei. The tumors may vary from well-differentiated to highly anaplastic forms (MeSH).|A well-differentiated (WHO grade II), diffusely infiltrating neuroglial tumor of adults, typically located in the cerebral hemispheres. It is composed predominantly of cells which morphologically resemble oligodendroglia. The neoplastic cells have rounded homogeneous nuclei and, on paraffin sections, a swollen, clear cytoplasm ('honeycomb' appearance). It generally recurs locally, with median post-operative survival times ranging from 3 to 5 years for patients with all histological grades. (Adapted from WHO.) (Experimental Factor Ontology, EFO_0000632)
Set type: biological term
Association: gene-biological term associations from literature-supported statements describing functions of genes
Measurement: association by literature curation

Genes (28):
ARHGDIA, BCL2, BEX2, CIC, DAPK1, DFFB, EDNRB, EMP3, GSTM1, GSTP1, IDH1, IDH2, LRIG2, MAL2, MGMT, MTDH, NOTCH2, OLIG2, PARVG, PDGFA, PDGFB, PRDX6, PTPRZ1, RTN4, SMARCA2,
SMARCA4, SMARCB1, STMN1
